# translesion synthesis

Organism: Arabidopsis thaliana
Source: Gene Ontology annotations
Aspect: biological process
Evidence codes: IBA biological aspect of ancestor; IEA electronic annotation

The replication of damaged DNA by synthesis across a lesion in the template strand; a specialized DNA polymerase or replication complex inserts a defined nucleotide across from the lesion which allows DNA synthesis to continue beyond the lesion. This process can be mutagenic depending on the damaged nucleotide and the inserted nucleotide.

Genes annotated directly (4):
- PCNA1 (proliferating cellular nuclear antigen 1): involved in, IBA
- PCNA2 (proliferating cell nuclear antigen 2): involved in, IBA
- POLH (Y-family DNA polymerase H): involved in, IEA
- REV3 (recovery protein 3): involved in, IEA

Further genes annotated to more specific terms (4):
- DPB2 (DNA polymerase epsilon subunit B2)
- REV1 (DNA-directed DNA polymerase)
- AT1G49980 (DNA/RNA polymerases superfamily protein)
- AT5G52800 (DNA primase)

Identifier: GO:0019985
Synonyms: bypass DNA synthesis
Parent terms: is a DNA damage tolerance; is a DNA synthesis involved in DNA replication
Child terms with annotated genes: error-prone translesion synthesis (7); error-free translesion synthesis (1)
